# Elevated urine hydroxyphenyllactic acid level

Organism: Homo sapiens
Source: Human Phenotype Ontology gene annotations

The amount of hydroxyphenyllactic acid in the urine, normalized for urine concentration, is above the upper limit of normal.

Genes with this phenotype in their diseases (1):
- HPD (4-hydroxyphenylpyruvate dioxygenase): Tyrosinemia type 3 (ORPHA:69723, frequent); hawkinsinuria (OMIM:140350)

Identifier: HP:6001004
Parent terms: is a Increased urinary non-proteinogenic amino acid level
